Relations of Homo sapiens EHBP1 in MSigDB transcription factor motif sets, through Pathway Commons

EHBP1 has its expression controlled by E2F1; E2F4; EGR1; EGR4; FOXF2; FOXO4; GTF2A1; GTF2A2; HOXA5; LEF1; MAZ; PAX2; RB1; SOX5; SOX9; SP1; STAT1; STAT5A; TFDP1; TFDP2.